Organism: Canis lupus familiaris
Source: Gene Ontology annotations
Aspect: cellular component
Further genes annotated only to more specific terms: 518
Evidence codes: IBA biological aspect of ancestor; IEA electronic annotation

Genes annotated directly (1):
- MARK4 (microtubule affinity regulating kinase 4): is active in, IEA | located in, IEA

Genes annotated directly: located in, IEA (52):
- ACTR1A (actin related protein 1A)
- ACTR1B (actin related protein 1B)
- ADPRS (ADP-ribosylserine hydrolase)
- AKAP9 (A-kinase anchoring protein 9)
- ARFGEF2 (ADP ribosylation factor guanine nucleotide exchange factor 2)
- BBS1 (Bardet-Biedl syndrome 1)
- CCDC61 (coiled-coil domain containing 61)
- CCDC88A (coiled-coil domain containing 88A)
- CCDC88B (coiled-coil domain containing 88B)
- CCDC88C (coiled-coil domain containing 88C)
- CCP110 (centriolar coiled-coil protein 110)
- CDK5RAP2 (CDK5 regulatory subunit associated protein 2)
- CEP120 (centrosomal protein 120)
- CEP20 (centrosomal protein 20)
- CEP43 (centrosomal protein 43)
- CETN1 (centrin 1)
- CETN2 (centrin 2)
- CETN4 (centrin 4)
- CHMP1A (charged multivesicular body protein 1A)
- CIBAR1 (CBY1 interacting BAR domain containing 1)
- CPLANE2 (ciliogenesis and planar polarity effector complex subunit 2)
- DISC1 (DISC1 scaffold protein)
- DYNLT4 (dynein light chain Tctex-type 4)
- EML4 (EMAP like 4)
- EXOC7 (exocyst complex component 7)
- HOOK1 (hook microtubule tethering protein 1)
- HOOK2 (hook microtubule tethering protein 2)
- HOOK3 (hook microtubule tethering protein 3)
- IFT81 (intraflagellar transport 81)
- KATNB1 (katanin regulatory subunit B1)
- LRP1 (LDL receptor related protein 1)
- MAP1S (microtubule associated protein 1S)
- MYO18A (myosin XVIIIA)
- MZT1 (mitotic spindle organizing protein 1)
- NDEL1 (nudE neurodevelopment protein 1 like 1)
- NIN (ninein)
- NINL (ninein like)
- NLRP3 (NLR family pyrin domain containing 3)
- PCNT (pericentrin)
- PPP1CC (protein phosphatase 1 catalytic subunit gamma)
- PPP1R42 (protein phosphatase 1 regulatory subunit 42)
- PRKCZ (protein kinase C zeta)
- RAD51D (RAD51 paralog D)
- TCP1 (t-complex 1)
- TUBG1 (tubulin, gamma 1)
- TUBG2
- TUBGCP2 (tubulin gamma complex component 2)
- TUBGCP3 (tubulin gamma complex component 3)
- TUBGCP4 (tubulin gamma complex component 4)
- TUBGCP5 (tubulin gamma complex component 5)
- TUBGCP6 (tubulin gamma complex component 6)
- WRAP73 (WD repeat containing, antisense to TP73)

Genes annotated directly: is active in, IBA (30):
LOC119867150, A0A8I3MHE3, CCNA1, CCND3, CCNO, KIF17, A0A8I3P3I5, A0A8I3NPG2, CCNB2, LOC102152698, CCNB1, SPECC1, MAPRE1, A0A8I3PB01, CCNF, LOC100682736, CCNE2, MAPRE3, A0A8I3NZG6, CCND1, A0A8I3MVX6, CNTRL, CCNJ, TPGS1, A0A8I3MRE1,
CCNA2, LOC487020, CCNE1, CCDC62, A0A8I3NMS6

Genes annotated directly: is active in, IBA | located in, IEA (15):
- C2CD3 (C2 domain containing 3 centriole elongation regulator)
- CCDC81 (coiled-coil domain containing 81)
- CEP70 (centrosomal protein 70)
- CLASP1 (cytoplasmic linker associated protein 1)
- CLASP2 (cytoplasmic linker associated protein 2)
- DCDC2 (doublecortin domain containing 2)
- DCDC2B (doublecortin domain containing 2B)
- DCDC2C (doublecortin domain containing 2C)
- IFT38 (intraflagellar transport 38)
- IFT46 (intraflagellar transport 46)
- IFT57 (intraflagellar transport 57)
- KIAA0753 (KIAA0753)
- PIBF1 (progesterone immunomodulatory binding factor 1)
- SPECC1L (sperm antigen with calponin homology and coiled-coil domains 1 like)
- STIL (STIL centriolar assembly protein)

Genes annotated directly: is active in, IEA (4):
CENPV DIAPH3 LATS1 NEK7

GO term: microtubule organizing center
An intracellular structure that can catalyze gamma-tubulin-dependent microtubule nucleation and that can anchor microtubules by interacting with their minus ends, plus ends or sides.
Identifier: GO:0005815
Synonyms: microtubule organising centre; MTOC
Parent terms: is a cellular anatomical structure; part of microtubule cytoskeleton
Child terms with annotated genes: gamma-tubulin complex (12); centrosome (475); centriole (139); katanin complex (4); interphase microtubule organizing center (4); ciliary basal body (167)
